abnormality of joint mobility
Homo sapiens, Harmonizome dataset HPO Gene-Disease Associations

An abnormality in the range and ease of motion of joints across their normal range. (Human Phenotype Ontology, HP_0011729)

Link: http://compbio.charite.de/hpoweb/showterm?id=HP:0011729
Set type: phenotype
Association: gene-phenotype associations by mapping disease genes to disease phenotypes
Measurement: association by data aggregation

Genes (599):
SEC23A, TRPV3, FGF10, ADAMTSL4, PHF6, MSH2, LARGE1, CANT1, COL5A2, SLC6A8, SEPSECS, DPM1, COLEC11, ZNF335, KRAS, IRF6, NOTCH3, ERF, FUCA1, ADAMTS2, ACTB, CHRNA1, ALDH3A2, AP1S2, COL7A1,
TUBB3, BAG3, ECEL1, FNBP4, IDS, KIF5C, ARID1A, GPC6, PIP5K1C, KIF22, ACADS, AR, CCR6, IHH, ERCC5, EXT2, ABCD3, TPM2, VRK1, GJB1, SEMA5A, BRAF, EVC, TGFBR1, WDR19,
ACTG1, COL11A1, NOG, PIK3CA, LIFR, TYROBP, PTEN, RBM28, RAB3GAP2, MT-TQ, SERPINH1, POMT1, SLC6A5, MTM1, HPGD, GUSB, CASR, IBA57, ALDH18A1, RNU4ATAC, GDF5, OFD1, KAT6B, CLIP2, PORCN,
CHD7, RAPSN, IL1RN, PLOD3, MMP14, MT-ND1, MBTPS2, NLRP1, SELENON, GBE1, SLC2A10, ZMPSTE24, TNNI2, EFEMP2, TFAP2B, BPNT2, CAV1, HUWE1, NOD2, BMPR1B, MT-TS2, ABCA12, B3GALT6, RFC2, APC,
SLC40A1, A2ML1, EZH2, ANTXR1, SERPINF1, MMP9, DMD, TBX5, GCK, IKBKG, HOXA13, LIMK1, GNA11, RIN2, UBR1, CFL2, TGFB1, GLE1, MT-CO3, ALG13, TBX2, CAPN3, RAB23, RMRP, PPT1,
ANKRD55, ERBB3, SLC16A2, MECP2, PLP1, NIPBL, ZNF469, PLEC, HES7, BCR, MLH1, ASXL1, CYP26B1, CYP27A1, FUZ, GNPTAB, GTF2IRD1, SLCO5A1, FBN2, SMARCB1, FGF9, SMS, KLHL41, GLRA1, IDUA,
FGD1, SGCG, ADAMTS10, FAM20C, UBA1, CREBBP, ARX, GMPPB, ALG3, ECE1, GLUL, PTCH2, NSUN2, ADNP, ERCC8, GSC, EXT1, BMP1, KDM5C, ALOXE3, BAZ1B, SHH, ATP7B, CPAP, BCOR,
ESCO2, MT-TS1, NAA10, ABCC8, COL6A3, MASP1, LRP4, KCNAB2, HGSNAT, TBX3, TBX6, MATN3, GLRB, KRT1, SHOX, LIAS, L1CAM, GNPAT, PCYT1A, FLNB, RAF1, TYK2, SH3PXD2B, MVK, FHL1,
TGFBR2, RECQL4, GPHN, MT-ND6, MEGF8, CLCF1, PLEKHG5, C12orf57, HDAC4, PCNA, CHRNB1, AP4E1, IDH2, MPST, SKI, WDR35, FLVCR2, MEOX1, NEB, ABCC9, PTPN22, IDH1, TRMT10A, FKTN, KIAA0319L,
ITGB4, GATA1, B4GALT7, WFS1, PRG4, LTBP4, PSAT1, FERMT1, LMNA, SLC39A13, SLC9A6, SIL1, TNNT3, NT5C2, BHLHA9, PSTPIP1, TREM2, DLL3, PHYH, SLC25A19, LAMA2, CRLF1, IL2RB, TRPV4, SDHA,
CHAT, RET, CCDC8, ERCC1, SLC35D1, TGFB2, ANTXR2, PSMB8, MED12, GDF6, P3H1, EPG5, GDF3, KCNJ2, TBC1D20, ARSB, PMM2, MT-TW, PUF60, CBS, FMR1, ROR2, SLCO2A1, CHMP1A, OTX2,
FBN1, IFITM5, ATRIP, GBA1, MESP2, SF3B4, GTF2H5, ERCC6, HRAS, PIK3R2, GAD1, SUMF1, CTNND2, ANKRD11, COL11A2, SMAD4, CCBE1, B3GAT3, MT-TL1, PIGA, KCNJ11, TRPS1, SOX2, BMP4, SMOC1,
BANF1, PLOD2, PAX2, MIPOL1, MAFB, CUL4B, TBX15, GATA3, COL1A1, RBBP8, WNT7A, TWIST1, NAGLU, PIEZO2, ABHD12, HDAC8, CHST14, SUFU, HBA1, TMEM70, CTNNB1, PTPN2, FIG4, FAT4, ALS2,
DHODH, RYR1, TBX4, COL6A2, CHRNE, SGSH, FGFR3, SLC26A2, PLOD1, SPEG, XYLT1, PTCH1, MT-TH, PDE8B, LMBR1, C19orf12, COL9A3, NRAS, NPR2, POR, CISD2, TSEN54, GABRD, FLVCR1, PTH1R,
PAX3, SALL1, CD247, HBA2, FBLN5, POLD1, ORC4, BIN1, CD96, CDH3, GPC3, GALNS, ARID1B, STING1, ERCC3, DPM2, PYCR1, EMG1, CNTNAP1, LRP5, DOK7, KANSL1, SDHAF1, TPM3, ACTA1,
PTPN11, PTDSS1, COL1A2, GLB1, ABCC6, ANKH, SGCA, COMP, RAI1, ADCY6, MSH6, FGFR2, COL9A2, TNXB, IGHMBP2, EMD, INPPL1, WRN, CEP152, IL1RAPL1, SRCAP, FLNA, CHSY1, CRYAB, PQBP1,
MYH8, AIMP1, SMARCE1, CNTN1, SRD5A3, KMT2D, ORC1, SMC1A, MMP13, GDAP1, NSDHL, LIG4, STAT3, CPT2, DDR2, ZBTB20, TRAPPC2, GJA1, GTF2I, ADAMTSL2, IL2RA, RPS6KA3, NSD1, TFAP2A, CUL7,
GLI3, CDT1, HSPD1, EXOSC3, PEX5, FKRP, FGF16, MT-TF, ASAH1, GPC4, COL12A1, TNNT1, MUSK, GJB2, ACVR1, ZNF592, FBLN1, ACAN, DPAGT1, PTHLH, VIPAS39, CCN6, ERCC2, NDE1, PRDM5,
TBX22, NFIX, MT-CO1, LMX1B, RIPK4, TP63, HSPG2, CBL, ELN, FAS, ATRX, SLC29A3, SMAD3, FKBP10, SCARF2, SULF1, CHRNG, MT-ND4, MYBPC1, SOS1, MAPK1, GNS, AKT1, SLC35A3, SMC3,
MT-ND5, VPS33B, COL3A1, PHGDH, AMER1, DRD5, TNPO3, INS, POMK, CHRND, ALOX12B, ERCC4, AGA, BICD2, PTF1A, LEMD3, COL2A1, TBL2, COL18A1, SMARCA4, PRDM16, TMCO1, MEGF10, FGFR1, SCN4A,
ZC4H2, ZDHHC9, AP4S1, SOX10, PCNT, CAVIN1, OBSL1, UROS, IRF5, VTI1A, PDGFRB, NLRP3, EVC2, CDC6, ORC6, ATP7A, VPS13B, CLIC2, PEX7, SEMA3E, SLC12A6, VPS53, PIK3R1, ATR, DNM2,
GORAB, EFNB1, HOXD13, RARS2, WNT5A, CCN2, SPART, LFNG, HOXA11, TGM1, PIGL, RUNX2, CHST3, COL9A1, RAD21, ATP6V0A2, COL5A1, RBM8A, TMEM165, SETBP1, MMP2, DST, KDM6A, SATB2, TCTN3,
DES, B3GLCT, RIT1, COL17A1, RAB18, ITGA6, FLII, CTDP1, HGD, STAT4, LTBP2, PITX1, UPF3B, MYOT, OCRL, COL6A1, STAC3, MAGEL2, NOTCH2, MYH3, DHCR24, ELOVL4, VANGL1, ALG1, GNAS,
CRKL, POMT2, SALL4, HLA-DRB1, LAMC2, ACTG2, LAMA3, ITCH, IFT43, LPIN2, MT-CO2, DAG1, PMS2, GNPTG, SOX11, LAMB3, DYM, ALX3, RAB3GAP1, HNRNPDL, HNF1B, IFT122, DCHS1, MKKS
